# Spdef (SAM pointed domain containing ets transcription factor)

Organism: Mus musculus
Source: DoRothEA, low-confidence levels D and E
Confidence scale: A (highest, curated) to E (lowest, predicted from motifs or co-expression)

Confidence D, negative mode of regulation (2):
Mmp9, Plaur

Confidence D, positive mode of regulation (19):
- Agr2 (anterior gradient 2)
- Cdh1 (cadherin 1)
- Klk1 (kallikrein 1)
- Klk1b1 (kallikrein 1-related peptidase b1)
- Klk1b11 (kallikrein 1-related peptidase b11)
- Klk1b16 (kallikrein 1-related peptidase b16)
- Klk1b21 (kallikrein 1-related peptidase b21)
- Klk1b22 (kallikrein 1-related peptidase b22)
- Klk1b24 (kallikrein 1-related peptidase b24)
- Klk1b26 (kallikrein 1-related petidase b26)
- Klk1b27 (kallikrein 1-related peptidase b27)
- Klk1b3 (kallikrein 1-related peptidase b3)
- Klk1b4 (kallikrein 1-related pepidase b4)
- Klk1b5 (kallikrein 1-related peptidase b5)
- Klk1b8 (kallikrein 1-related peptidase b8)
- Klk1b9 (kallikrein 1-related peptidase b9)
- Serpinb5 (serine (or cysteine) peptidase inhibitor, clade B, member 5)
- Spink4 (serine peptidase inhibitor, Kazal type 4)
- Sqstm1 (sequestosome 1)
